# protein-glucosylgalactosylhydroxylysine glucosidase activity

Organism: Danio rerio
Source: Gene Ontology annotations
Aspect: molecular function
Evidence codes: IBA biological aspect of ancestor; IEA electronic annotation; ISS sequence or structural similarity

Catalysis of the reaction: H2O + protein alpha-D-glucosyl-1,2-beta-D-galactosyl-L-hydroxylysine = protein beta-D-galactosyl-L-hydroxylysine + beta-D-glucose. The enzyme specifically hydrolyzes glucose from alpha-D-glucosyl- (1->2)-beta-D-galactosyl disaccharide units that are linked to hydroxylysine residues of collagen and collagen-like proteins.

Genes annotated directly (1):
- pgghg (protein-glucosylgalactosylhydroxylysine glucosidase): enables, IEA; ISS; IBA

Identifier: GO:0047402
Parent terms: is a glucosidase activity; is a catalytic activity, acting on a protein
